Organism: Mus musculus
Source: Gene Ontology annotations
Aspect: biological process
Evidence codes: IBA biological aspect of ancestor; IEA electronic annotation; IMP mutant phenotype; ISO sequence orthology

Genes annotated directly (7):
- Arhgap40 (Rho GTPase activating protein 40): involved in, IBA
- Arhgap18 (Rho GTPase activating protein 18): involved in, IBA; IEA; ISO
- Arhgap28 (Rho GTPase activating protein 28): involved in, IBA
- Iqsec3 (IQ motif and Sec7 domain 3): involved in, ISO
- Amot (angiomotin): acts upstream of or within, IMP (regulates small GTPase-mediated signal transduction) PMID:17699752
- Cdc42bpa (CDC42 binding protein kinase alpha): involved in, ISO
- Arhgap19 (Rho GTPase activating protein 19): involved in, IBA

Genes annotated directly: involved in, IEA (22):
Arhgap20, Arhgap22, Arhgap24, Arhgap25, Arhgap29, Arhgap35, Arhgap45, Arhgef10, Arhgef10l, Chn1, Garnl3, Gmip, Ralgapa1, Ralgapa2, Ralgapb, Rap1gap, Rap1gap2, Sipa1, Sipa1l1, Sipa1l2, Sipa1l3, Tsc2

Further genes annotated to more specific terms (236):
1700006A11Rik Abca1 Abl1 Abl2 Abr Abra Adcyap1r1 Adgrg1 Adra1a Adra1b Agrn Akap13 Apoa1 Apoc3 Apoe Arap3 Arf6 Arfgap1 Arfgef1 Arfgef2 Arfgef3 Arhgap12 Arhgap17 Arhgap30 Arhgap42
Arhgap44 Arhgdia Arhgdib Arhgef15 Arhgef16 Arhgef18 Arhgef2 Arhgef28 Arhgef3 Arhgef5 Arrb1 Auts2 Bcl6 Bcr Bnip2 Cadm4 Camk2d Cbl Ccdc125 Ccl19 Ccr7 Cd2ap Cdc42se1 Cdc42se2 Cdh2
Cdkl5 Cdon Cgnl1 Chordc1 Col3a1 Crk Crkl Csf1 Csnk1a1 Csnk1e Cul3 Cxcl13 Cyrib Cyth1 Cyth2 Cyth3 Cyth4 Dab2ip Dag1 Dennd1a Dennd3 Dennd4a Dennd4b Dennd4c Dgki
Dgkz Dlc1 Dnm2 Dock10 Dock11 Dock2 Dock6 Dock7 Dock8 Dock9 Dok7 Dynlt1b Ephb2 Epo Eps8 Eps8l1 Eps8l2 Eps8l3 Erbb2 F11r F2r F2rl1 Fbp1 Fbxo8 Fermt2
Fgf10 Flcn Flot1 Fnta Foxm1 Frmd7 Fxr1 Gabarap Gbf1 Git1 Git2 Gpr4 Gpr55 Grin2a Grin2b Heg1 Hras Icmt Igf1 Iqsec1 Iqsec2 Itga3 Itgav Itgb1 Itpkb
Kank1 Kank2 Kbtbd6 Kbtbd7 Kctd10 Kctd13 Kif14 Kitl Kras Lama1 Lpar1 Lpar2 Lrp4 Lztr1 Madd Map2k1 Map4k4 Mapkap1 Mapre2 Mcf2l Met Mfn2 Mmd2 Musk Myo9b
Myoc Net1 Nf1 Ngf Ngfr Notch1 Notch2 Nrg1 Nrp1 Ntrk1 Nup62 Ogt Ophn1 Pdgfrb Picalm Pik3cb Pik3cg Pkp4 Plxnb1 Ppp2cb Prag1 Psd Psd2 Psd3 Psd4
Rabgef1 Rabl3 Ralbp1 Ralgps1 Ralgps2 Rapgef1 Rasa2 Rasa3 Rasa4 Rasal1 Rasal3 Rasgef1a Rasgrf1 Rasgrp1 Rasip1 Rdx Reln Rgl2 Ripor1 Ripor2 Rit2 Robo1 Rtn4 Rtn4r Scai
Sema4d Sgsm3 Sh2b2 Sh3bp1 Shoc2 Slit2 Sos1 Sos2 Spry1 Spry2 Spry3 Spry4 Src Ssx2ip Stambp Stard13 Stard8 Stmn1 Stmn3 Syde1 Syngap1 Synpo2 Synpo2l Tagap Tax1bp3
Tgfb2 Tgm2 Timp2 Tnfaip1 Tnk1 Tns3 Trim67 Whr1 Wnk1 Wnt4 Wnt5a

GO term: regulation of small GTPase mediated signal transduction
Any process that modulates the frequency, rate or extent of small GTPase mediated signal transduction.
Identifier: GO:0051056
Synonyms: regulation of small GTPase-mediated signal transduction
Parent terms: is a regulation of intracellular signal transduction
Regulates: regulates small GTPase-mediated signal transduction
Child terms with annotated genes: regulation of ARF protein signal transduction (23); regulation of Rab protein signal transduction (7); regulation of Ral protein signal transduction (3); regulation of Rap protein signal transduction (5); regulation of Rac protein signal transduction (39); regulation of Rho protein signal transduction (101); regulation of Ras protein signal transduction (58); positive regulation of small GTPase mediated signal transduction (86); negative regulation of small GTPase mediated signal transduction (74)
